microRNA set: Frg1
Species: Mus musculus
Database: miEAA, miRTarBase mature

microRNAs (1):
mmu-miR-1943-5p
